cytoplasmic side of Golgi membrane
Gallus gallus, Gene Ontology annotations

The leaflet of the Golgi membrane that faces the cytoplasm, including any protein embedded in, attached to, or peripherally associated with it.

Identifier: GO:0098548
Parent terms: is a cytoplasmic side of membrane; part of Golgi membrane
Aspect: cellular component
Evidence codes: IEA electronic annotation

Genes annotated directly (1):
- HID1 (HID1 domain containing): located in, IEA
